GO term: positive regulation of G1/S transition of mitotic cell cycle
Species: Drosophila melanogaster
Database: Gene Ontology annotations
Description: Any signaling pathway that increases or activates a cell cycle cyclin-dependent protein kinase to modulate the switch from G1 phase to S phase of the mitotic cell cycle.
Identifier: GO:1900087
Synonyms: up regulation of G1/S transition of mitotic cell cycle; up-regulation of G1/S transition of mitotic cell cycle; upregulation of G1/S transition of mitotic cell cycle
Parent terms: is a positive regulation of mitotic cell cycle phase transition; is a positive regulation of cell cycle G1/S phase transition; is a regulation of G1/S transition of mitotic cell cycle
Regulates: positively regulates G1/S transition of mitotic cell cycle
Aspect: biological process
Evidence codes: IBA biological aspect of ancestor; IMP mutant phenotype

Genes annotated directly (11):
- N (Notch): involved in, IMP PMID:15175253; IMP PMID:15809036
- mir-10404-4 (mir-10404-4 stem loop): involved in, IMP PMID:32179474
- Su(H) (Suppressor of Hairless): involved in, IMP PMID:15809036
- mir-10404-5 (mir-10404-5 stem loop): involved in, IMP PMID:32179474
- mir-10404-3 (mir-10404-3 stem loop): involved in, IMP PMID:32179474
- Rae1 (Rae1): involved in, IMP PMID:27494403
- ci (cubitus interruptus): involved in, IMP PMID:15809036
- mir-10404-2 (mir-10404-2 stem loop): involved in, IMP PMID:32179474
- CycD (Cyclin D): involved in, IBA
- CycE (Cyclin E): involved in, IMP PMID:9691043; IBA
- mir-10404-1 (mir-10404-1 stem loop): involved in, IMP PMID:32179474
